microRNA set: GO0034109 homotypic cell cell adhesion
Species: Homo sapiens
Database: miEAA, miRWalk GO mature

microRNAs (9):
hsa-miR-296-3p, hsa-miR-98-5p, hsa-miR-342-3p, hsa-miR-7-5p, hsa-miR-615-3p, hsa-miR-26b-5p, hsa-miR-375-3p, hsa-miR-335-5p, hsa-miR-124-3p
